# PMC7542117 F5

Organism: Homo sapiens
Source: Enrichr library PFOCR Pathways 2023
Set type: genes read from a pathway figure of a published paper
Resource: https://pfocr.wikipathways.org/

Genes (24):
- CUL2 (cullin 2)
- FLT1 (fms related receptor tyrosine kinase 1)
- GAPDH (glyceraldehyde-3-phosphate dehydrogenase)
- GAPDH-PS15
- HMOX1 (heme oxygenase 1)
- IGF1 (insulin like growth factor 1)
- IGF1R (insulin like growth factor 1 receptor)
- INS (insulin)
- INS2
- KEL (Kell metallo-endopeptidase (Kell blood group))
- LDHA (lactate dehydrogenase A)
- MAK (male germ cell associated kinase)
- MAPK3 (mitogen-activated protein kinase 3)
- NOS2 (nitric oxide synthase 2)
- NOS3 (nitric oxide synthase 3)
- SERPINE1 (serpin family E member 1)
- TF (transferrin)
- TFRC (transferrin receptor)
- TIMP1 (TIMP metallopeptidase inhibitor 1)
- TK2 (thymidine kinase 2)
- TLR4 (toll like receptor 4)
- TRF
- VEGFA (vascular endothelial growth factor A)
- VHL (von Hippel-Lindau tumor suppressor)

Study: PMC7542117
